# collapsed Reissner membrane

Organism: Mus musculus
Source: Mouse Genome Informatics, Mammalian Phenotype annotations of single-gene genotypes

the Reissner's membrane, which normally separates the scala media from the scala vestibuli, has collapsed onto the spiral limbus and the tectorial membrane of the organ of Corti

Genes whose perturbation gives this phenotype (9):
- hb (head bobber): hb/hb
- Tbx1 (T-box 1): Tbx1<nmf219>/Tbx1<nmf219> PMID:31550482
- Kcne1 (potassium voltage-gated channel, Isk-related subfamily, member 1): Kcne1<tm1Sfh>/Kcne1<tm1Sfh> PMID:8982171; Kcne1<pkr>/Kcne1<pkr> PMID:11003695
- pvt: pvt/pvt
- cosa: cosa/cosa PMID:11769544
- Slc4a7 (solute carrier family 4, sodium bicarbonate cotransporter, member 7): Slc4a7<tm1Krtz>/Slc4a7<tm1Krtz> PMID:12808454
- Slc12a2 (solute carrier family 12, member 2): Slc12a2<sy-ns>/Slc12a2<sy-ns> PMID:10401008; Slc12a2<tm1Dlp>/Slc12a2<tm1Dlp> PMID:10369265; Slc12a2<tm1Ges>/Slc12a2<tm1Ges> PMID:10480906; 2 more
- Kcnq1 (potassium voltage-gated channel, subfamily Q, member 1): Kcnq1<tm2Kpfe>/Kcnq1<tm2Kpfe> PMID:15498462; Kcnq1<tm1Kpfe>/Kcnq1<tm1Kpfe> PMID:11226272; Kcnq1<tm1Apf>/Kcnq1<tm1Apf> PMID:11120752
- Kcnj10 (potassium inwardly-rectifying channel, subfamily J, member 10): Kcnj10<tm1Lst>/Kcnj10<tm1Lst> PMID:12618319

Identifier: MP:0006024
Synonyms: collapsed Reissner's membrane
Parent terms: is a abnormal Reissner membrane morphology
